15374877-Table2
Homo sapiens, Harmonizome dataset GeneSigDB Published Gene Signatures

Study: PMID:15374877
Link: http://genesigdb.org/genesigdb/signaturedetail.jsp?signatureId=15374877-Table2
Set type: PubMedID
Association: gene-PubMedID associations by PubMedID of publication reporting gene signature
Measurement: association by data aggregation

Genes (81):
- ATIC (5-aminoimidazole-4-carboxamide ribonucleotide formyltransferase/IMP cyclohydrolase)
- BARD1 (BRCA1 associated RING domain 1)
- BOP1 (BOP1 ribosomal biogenesis factor)
- BRCA1 (BRCA1 DNA repair associated)
- CCNE1 (cyclin E1)
- CCNE2 (cyclin E2)
- CCNF (cyclin F)
- CDC6 (cell division cycle 6)
- CDC7 (cell division cycle 7)
- CDK1 (cyclin dependent kinase 1)
- CHAF1A (chromatin assembly factor 1 subunit A)
- CTPS1 (CTP synthase 1)
- DDX11 (DEAD/H-box helicase 11)
- DDX18 (DEAD-box helicase 18)
- DDX21 (DExD-box helicase 21)
- DDX23 (DEAD-box helicase 23)
- DHX35 (DEAH-box helicase 35)
- ELK1 (ETS transcription factor ELK1)
- GTPBP4 (GTP binding protein 4)
- HNRNPDL (heterogeneous nuclear ribonucleoprotein D like)
- ID1 (inhibitor of DNA binding 1)
- ILF3 (interleukin enhancer binding factor 3)
- MAD2L1 (mitotic arrest deficient 2 like 1)
- MAZ (MYC associated zinc finger protein)
- MCM10 (minichromosome maintenance 10 replication initiation factor)
- MCM2 (minichromosome maintenance complex component 2)
- MCM3 (minichromosome maintenance complex component 3)
- MCM4 (minichromosome maintenance complex component 4)
- MCM5 (minichromosome maintenance complex component 5)
- MCM6 (minichromosome maintenance complex component 6)
- MFN2 (mitofusin 2)
- MFSD11 (major facilitator superfamily domain containing 11)
- MLLT10 (MLLT10 histone lysine methyltransferase DOT1L cofactor)
- MPHOSPH9 (M-phase phosphoprotein 9)
- MRPL40 (mitochondrial ribosomal protein L40)
- MRPL46 (mitochondrial ribosomal protein L46)
- MRPS12 (mitochondrial ribosomal protein S12)
- NEK4 (NIMA related kinase 4)
- NOLC1 (nucleolar and coiled-body phosphoprotein 1)
- ORC6 (origin recognition complex subunit 6)
- PA2G4 (proliferation-associated 2G4)
- PARP1 (poly(ADP-ribose) polymerase 1)
- PARP2 (poly(ADP-ribose) polymerase 2)
- POLD2 (DNA polymerase delta 2, accessory subunit)
- POLE2 (DNA polymerase epsilon 2, accessory subunit)
- POLG (DNA polymerase gamma, catalytic subunit)
- POLR3G (RNA polymerase III subunit G)
- POLR3K (RNA polymerase III subunit K)
- PPARD (peroxisome proliferator activated receptor delta)
- PRC1 (protein regulator of cytokinesis 1)
- PRPS1 (phosphoribosyl pyrophosphate synthetase 1)
- PSMA8 (proteasome 20S subunit alpha 8)
- PSMD11 (proteasome 26S subunit, non-ATPase 11)
- PSME3 (proteasome activator subunit 3)
- PSME4 (proteasome activator subunit 4)
- RB1 (RB transcriptional corepressor 1)
- RFC2 (replication factor C subunit 2)
- RFC3 (replication factor C subunit 3)
- RFC5 (replication factor C subunit 5)
- RPL39 (ribosomal protein L39)
- RPP30 (ribonuclease P/MRP subunit p30)
- RPP40 (ribonuclease P/MRP subunit p40)
- RRM1 (ribonucleotide reductase catalytic subunit M1)
- RRM2 (ribonucleotide reductase regulatory subunit M2)
- RRP9 (ribosomal RNA processing 9, U3 small nucleolar RNA binding protein)
- RRS1 (regulator of ribosome synthesis 1)
- SKP2 (S-phase kinase associated protein 2)
- SNAPC5 (small nuclear RNA activating complex polypeptide 5)
- SNRPA1 (small nuclear ribonucleoprotein polypeptide A')
- SNRPD1 (small nuclear ribonucleoprotein D1 polypeptide)
- SNRPD3 (small nuclear ribonucleoprotein D3 polypeptide)
- TFAM (transcription factor A, mitochondrial)
- TRIP13 (thyroid hormone receptor interactor 13)
- TSFM (Ts translation elongation factor, mitochondrial)
- UBE2S (ubiquitin conjugating enzyme E2 S)
- UCHL5 (ubiquitin C-terminal hydrolase L5)
- UMPS (uridine monophosphate synthetase)
- USP1 (ubiquitin specific peptidase 1)
- USP39 (ubiquitin specific peptidase 39)
- ZNF500 (zinc finger protein 500)
- ZWINT (ZW10 interacting kinetochore protein)
